Organism: Homo sapiens
Source: Orphanet rare diseases and associated genes

Associated genes (1):
- ALS2 (alsin Rho guanine nucleotide exchange factor ALS2): disease-causing germline mutation(s), PMID:24315819

Disease: Infantile-onset ascending hereditary spastic paralysis
Infantile-onset ascending hereditary spastic paralysis (IAHSP) is a very rare motor neuron disease characterized by severe spasticity of the lower limbs in early life, progression of spasticity to the upper limbs in late childhood, and dysarthria.
Identifier: ORPHA:293168
Parent terms: is a Genetic motor neuron disease
